# Atrial septal defect sinus venosus

Organism: Homo sapiens
Source: Enrichr library Rare Diseases AutoRIF ARCHS4 Predictions
Set type: genes associated with a disease
Resource: https://amp.pharm.mssm.edu/geneshot/

Genes (200):
A1CF, AADAC, ABCB11, ABCB4, ABCG5, ABCG8, ACOT12, ACOX2, ACSM2A, ACSM2B, ACSM5, ACY1, ADH1A, ADH1C, ADH4, ADH6, ADI1, AF241726.2, AFM, AGT, AGXT, AGXT2, AJUBA, AKR1C4, ALB,
ALDH4A1, AMBP, ANG, ANGPTL3, AOX1, AP004290.1, APCS, APOA2, APOA5, APOC1, APOC2, APOC3, APOC4-APOC2, APOH, ARG1, ARSL, ASGR2, ASL, BAAT, BHMT, BHMT2, BOK, C2, C3, C3P1,
C4A, C4BPA, C5, C6, C8A, C8B, C9, CBR1, CERS2, CES1, CFB, CFH, CFHR1, CFHR2, CFHR3, CFHR4, CFHR5, CFI, CPB2, CYP2A6, CYP2C18, CYP2C8, CYP2C9, CYP2D6, CYP2E1,
CYP4A11, CYP4A22, CYP4F2, CYP8B1, DIO1, DPYS, ECHS1, EHHADH, EIF6, ENTPD5, EPHX1, F11, F12, F13B, F2, F7, F9, FCN2, FETUB, FGA, FGB, FGG, FGL1, FMO3, FMO5,
FTCD, G6PC1, GATM, GBP7, GJB1, GLYAT, GLYATL1, GLYCTK, GYS2, HABP2, HAO1, HAO2, HGD, HNF4A, HP, HPD, HPN, HPR, HPX, HRG, HSD17B6, HYAL1, INHBC, ITIH1, ITIH2,
ITIH3, ITIH4, KNG1, MASP2, MAT1A, MBL2, MST1, MTARC2, MTND4P20, NAT2, NR1H4, NR1I2, ORM1, ORM2, OTC, PC, PCYT2, PIPOX, PLA2G12B, PLG, PLGLB2, PON1, POR, PROC, PRODH2,
PROS1, PTGR1, RBP4, RBP5, RGN, RHOC, RP11-242D8.3, RP4-608O15.3, S100A16, SAA4, SEC16B, SERPINA1, SERPINA11, SERPINA4, SERPINA7, SERPINC1, SERPIND1, SERPINF2, SHMT1, SLC10A1, SLC22A1, SLC22A7, SLC25A47, SLC28A1, SLC2A2,
SLC38A3, SLC39A14, SLCO1B1, STEAP3, SULT2A1, SURF4, TAT, TDO2, TF, TMED9, TMPRSS6, TNFRSF12A, TSKU, TST, UGT1A3, UGT1A4, UGT1A9, UGT2B10, UGT2B15, UGT2B4, UGT2B7, UGT3A1, UROC1, VTN, YIF1A
